# PMC4219743-pone.0111637.s001.xlsx-D DiffQ0 05common-Common Elements In miR-27 Up And Let-7 Up

Organism: Homo sapiens
Source: Enrichr library Rummagene signatures
Set type: gene sets mined from supplementary tables of open-access papers
Resource: https://rummagene.com/

Labelled up (394):
ABRAXAS2, ACKR3, ACSL3, ACTG2, ADA, ADAM23, ADAMTS9, ADCY1, ADK, ADM2, AFF2, AGAP3, AHNAK, AMPH, ANGPTL2, ANXA5, ANXA7, APPL2, ARHGEF19, ARID5B, ARL8B, ARMCX5-GPRASP2, ARSK, ASS1, ASXL1,
ATF3, ATL2, ATP1B1, ATP2B4, AZIN1, BAMBI, BAZ1A, BCL6, BCR, BICD1, BIN1, BMF, BMP2, BMP2K, BNIP2, BOD1, BOD1L2, BPNT2, BRD3, BTG2, BTG3, CADM1, CAMK2N1, CAMSAP2, CAP2,
CBR4, CCN1, CCN2, CCNT2, CCSER2, CD55, CDC42SE2, CDH4, CDK19, CDKN1C, CHD9, CHN1, CHN2, CHST10, CHST15, CHST7, CITED2, CLDN5, CLSTN1, CNIH2, CNKSR3, COL18A1, COL4A1, COL4A5, COL7A1,
COMMD10, COPB1, CPEB2, CPNE1, CRBN, CREBBP, CRIP2, CRIPT, CTH, CTNNB1, CUL4B, CUTC, CYB561A3, DACT2, DDIT3, DDIT4, DDX49, DENND6A, DEPP1, DLX5, DNASE2, DNM1L, DOCK1, DVL1, DVL1P1,
DYNC2I2, EBF3, EFHD1, EFS, EIF4G3, EML1, EPHA3, EPHB6, EPS15, ERLIN2, ETF1, EXOC6, EXTL2, FADS1, FADS2, FAM156A, FAM156B, FAM168B, FAM219B, FAR1, FAT1, FBLN1, FBXO11, FERMT1, FERMT2,
FEZ1, FGFR1, FHOD3, FILIP1, FLRT3, FOXJ2, FOXK1, FOXO1, FRMD6, FST, FYN, FZD3, GABRG2, GADD45G, GLIPR2, GPM6B, GPR180, GPRASP2, GPT2, HAND1, HERPUD1, HNRNPR, HRK, HS6ST2, ICMT,
ID1, ID2, IDH3A, IFT38, IGDCC4, IGFBP5, IPO13, IRS1, IRS2, IRX3, ITGA6, JAG1, JKAMP, JUN, KCNK12, KDELR2, KLHL28, KLHL5, LAMA2, LAMC1, LARP6, LAYN, LCLAT1, LDAH, LEFTY2,
LHCGR, LIMCH1, LIPA, LMO1, LONRF1, LPAR1, LRATD2, LRP4, LRRC17, LRRN2, MAP1B, MAP2, MAPK1IP1L, MBTPS1, MED12, MEGF10, MEX3B, MFAP3, MKNK1, MRGBP, MTAP, MTCL2, MTUS1, MYB, NARF,
NAV2, NCOA1, NCOA6, NCOA7, NCOR2, NDE1, NES, NEUROG2, NFE2L1, NFYB, NKAIN4, NNAT, NRDC, NRIP1, NRP1, NTM, NUP35, NUSAP1, OAF, OLFML2B, OSBPL5, OSBPL9, OSGIN2, OTX2, PABIR2,
PALLD, PAM, PAQR3, PAQR6, PBX3, PCDH18, PCGF6, PCNP, PDPK1, PDPK2P, PEG3, PELI2, PHC2, PHF21A, PIM1, PKIA, PLAU, PLCB1, PLPBP, PLS3, PMEPA1, PMP22, PNCK, PPFIBP2, PPM1A,
PPM1B, PPP2R5A, PPP3R1, PRB1, PRB2, PRB3, PRB4, PRELID3A, PREPL, PRH1, PRH2, PRORP, PRRC2C, PSAT1, PTEN, PTK2, PTPRD, PUM2, RAB11A, RAB11FIP1, RAB32, RABEP1, RAD17, RAP1A, RB1,
RBMS1, RBSN, RC3H1, RCAN1, RCE1, RECQL, RGL1, RHBDL1, RHOBTB3, RHPN2, RHPN2P1, RIMOC1, RIMS3, RNF14, RNF19A, RP2, RPRML, RTN4, RYK, SESN3, SETBP1, SGCE, SGK1, SH3BP4, SH3KBP1,
SHISA3, SLC1A3, SLC35A1, SLC35B3, SLC39A14, SLC3A2, SLC71A2, SLC7A3, SLC7A5, SLC9D1, SMAD6, SNCA, SNRPC, SOCS2, SORCS1, SOWAHC, SOX9, SPECC1L, SPIN1, SREK1, SRPX, SSBP2, SSBP3, ST6GALNAC6, ST7L,
STAG2, STAT3, STEAP3, SWAP70, SYNDIG1, SYPL1, SYTL2, SYTL4, TAGLN2, TAGLN3, TBC1D14, TBCD, TBL1XR1, TCAIM, TCERG1L, TCF12, TENT2, TFAP2A, TGIF1, TIA1, TIAM2, TIMP2, TJP1, TLE3, TLE4,
TLN2, TMEM207, TMEM248, TMEM94, TMTC1, TNMD, TPM1, TPM2, TRAK2, TRIM45, TRIP4, TRPC1, TSC22D3, TSLIG1, TTC13, TTYH1, TUSC1, TXNDC5, UBE2E3, UFC1, ULBP1, ULBP2, ULBP3, ULK1, UST,
VKORC1L1, WASF3, WASL, WNT5A, XPOT, YPEL5, YWHAH, ZBTB4, ZBTB9, ZEB2, ZFHX3, ZFYVE9, ZMIZ1, ZMYND8, ZNF146, ZNF148, ZNF362, ZNF423, ZNF518B

Study: PMC4219743
